# mitochondrial DNA depletion syndrome, hepatocerebrorenal form

Organism: Homo sapiens
Source: GenCC gene-disease validity submissions

Genes (1):
- TWNK (twinkle mtDNA helicase): supportive (autosomal recessive, Orphanet) PMID:23375728

Identifier: MONDO:0018197
